Organism: Homo sapiens
Source: Harmonizome dataset Reactome Pathways 2024
Set type: pathway
Association: protein-pathway associations from curated pathways
Measurement: association by literature curation

Genes (77):
AGO1, AGO2, AGO3, AGO4, ATP2A1, ATP2A2, ATP2A3, B4GALT1, CCND1, CREBBP, E2F1, E2F3, ELF3, EP300, FURIN, H2AB1, H2AC14, H2AC18, H2AC20, H2AC4, H2AC6, H2AC7, H2AJ, H2AX, H2AZ2,
H2BC1, H2BC11, H2BC12, H2BC12L, H2BC13, H2BC14, H2BC15, H2BC17, H2BC21, H2BC26, H2BC3, H2BC4, H2BC5, H2BC9, H3-3A, H3C15, H3C8, H4C1, JUN, KAT2A, KAT2B, LFNG, MAML1, MAML2, MAML3,
MAMLD1, MFNG, MOV10, NOTCH1, NOTCH2, NOTCH3, NOTCH4, POFUT1, POGLUT1, PRKCI, RAB6A, RBPJ, RFNG, RUNX1, SEL1L, SIRT6, SNW1, ST3GAL3, ST3GAL4, ST3GAL6, TFDP1, TFDP2, TMED2, TNRC6A, TNRC6B,
TNRC6C, TP53

Set: Pre-NOTCH Expression and Processing
Link: https://reactome.org/PathwayBrowser/#/R-HSA-1912422
